# inositol metabolic process

Organism: Homo sapiens
Source: Harmonizome dataset GO Biological Process Annotations 2015
Set type: biological process

The chemical reactions and pathways involving inositol, 1,2,3,4,5,6-cyclohexanehexol, a growth factor for animals and microorganisms. (Gene Ontology, GO_0006020)

Genes (10):
BPNT2, IMPA1, IMPA2, IPPK, ISYNA1, ITPKA, MECP2, MIOX, PPIP5K1, PPIP5K2

Link: http://amigo.geneontology.org/amigo/term/GO:0006020
